# ST486

Organism: Homo sapiens
Source: Harmonizome dataset DepMap CRISPR Gene Dependency
Set type: cell line
Association: gene-cell line associations by sensitivity of cell line to gene knockdown
Measurement: relative cell proliferation

Burkitt Lymphoma cell line (Cancer Dependency Map)

Genes (648):
SUSD6, ZNF3, SYNJ1, COPS7B, LRP10, CLEC16A, BACH2, EXOC6, MSL3, NADK2, DEPDC5, PRAMEF11, STK11IP, PTEN, LCE3B, TMEM161B, TSC22D3, NPRL2, LAPTM5, SFXN1, TFEB, NDRG3, CYB561A3, DENND1A, GAPVD1,
KCNQ5, AP5Z1, USP11, PCGF5, RAMP1, PLCL2, ALG3, ITSN2, SEC14L1, HMGCL, PDXK, GCLM, HDAC11, BTK, RAB42, SLC38A1, USP21, GSS, CSTB, ANKH, WDR45B, MYL11, BEND3, MICU1, H3C10,
ZFYVE26, ESPN, AP5M1, ZNF133, ZNF251, UVSSA, H3C2, MFSD12, ALG9, FOXO1, METTL13, DMXL1, CELF3, DENND4A, AP5S1, GDI2, MEF2B, LCE3D, RHOH, PIK3AP1, AP5B1, BLNK, FBXW2, PAX5, SLC12A9,
SIAH3, CUL7, MLLT1, PCDH20, WWP2, CEBPG, FAM167A, ATP6V0A2, CLCN3, TCF3, SZT2, DOCK2, ARHGAP45, ELOVL1, AGFG1, PIGZ, CD3E, REXO1, TMEM98, WDR91, SLC35C1, SPG11, ZNF80, RAD50, SENP1,
LDB3, LDLRAP1, AZIN1, ZNF592, POU2AF1, CUEDC1, CSNK2A1, EPO, FBN1, BLVRA, BCO1, ERCC8, KL, EBF1, CABP1, RING1, GCLC, PTRH2, ANKFY1, PMEL, S100A8, PIP4K2B, FANK1, KCTD9, PRAMEF1,
SLC1A5, MUC17, ROCK1, ALG12, LRP8, BAG4, GNB1, HGFAC, PRDX6, HOMER2, NPC1, FLVCR1, ELF1, HNRNPA3, SH3GL1, WIPF1, GABPB2, LZIC, HEATR5B, MAF1, CDK5, SLC16A5, MNT, TIMM10B, MED13,
ACOT12, TMED8, PCYT2, LAMB1, NMUR2, SCARB1, S100A11, TGIF2, KRTAP13-1, NOSIP, TAF9B, ZDHHC19, PTN, TREM2, ERCC6, EPHA1, SCAF4, CPLX1, THBS4, AP1B1, PLEKHH3, SLC25A30, ME2, PDCD10, TCEA1,
ERCC1, UCN2, TMEM200B, SRD5A3, ZBTB21, VPS26C, RER1, PON1, ELMO1, IRF4, EXOC3L4, APOD, WASHC3, SNX29, CYP4F12, ECM1, EXOC7, NCK1, SLC26A11, PRKAG1, PTPN21, NUP37, RAB14, API5, IFNA17,
CD79A, CCNF, ACSL4, ARL8B, SPATA32, SPDYE4, C1QL2, VPS26A, SUCLA2, DRD4, H2AC1, UNC79, AHDC1, CHD1L, TRIM40, MOGS, SKIC2, CABIN1, USP34, GLIS2, OR51V1, ITGAD, KICS2, POU3F1, UBE2J1,
VWA1, CTBP1, AP3B1, MATN3, CCM2, SUCLG1, DNAJC24, DOT1L, ZBTB44, ALDH18A1, DPM1, UROS, TRIM33, AUH, TKTL1, RAB5C, CHST10, C1QTNF2, AP1M1, PRSS50, COMMD3, PRG3, PAN2, GLUL, AKAP1,
FAM181A, ADCY9, SMR3A, SPATC1, OR8S1, SETD1B, XPR1, ZNF629, VPS35L, TMEM127, SYK, KIDINS220, ANO9, OR8B12, SLX4, ARHGAP23, SLC25A1, ZMYM3, CCNT1, KSR2, GLS, COL17A1, ASXL1, OTUB1, CORO7,
IQSEC2, STXBP1, SLC16A1, GP1BB, PLCG2, AP1S1, CRISPLD2, GPC2, CCDC93, PIN1, CCDC32, CLEC12A, DHX29, CRACDL, MPG, RAB11A, GALNT9, PRRC2C, ADAMTSL4, WDR4, AUP1, DNAJC7, MCAT, SPCS1, SLC17A5,
TMEM192, MBD6, MYB, ZNF589, FH, FRAT2, TTC7A, MTCH2, PPP1R26, COMP, TGFBRAP1, MRPL52, ADSS1, PRRT3, LSP1, MBNL1, HHLA2, FEM1A, ATP2B1, CLMN, RC3H1, MROH6, KLHL14, ZNF135, TBX6,
MYPN, PPCDC, ATAD5, TNFAIP2, GFM2, RORC, ARID5A, TMSB15A, CAPRIN1, DERL1, CDIP1, AUTS2, AK2, EIPR1, ALG6, TAF11, ERCC4, WASHC4, PIPOX, HSF4, PRSS57, RAB35, VPS8, FLYWCH2, ARMCX6,
UPF3B, PRAMEF20, TSC1, EFNB3, CCDC47, G3BP2, PTPRF, NBPF3, KAT7, NINJ2, OR52E4, CHID1, LYPLA2, PPCS, CFC1, PRR9, EIF4E2, PGLYRP3, ALG8, WDR37, ERP29, NSUN2, DIXDC1, RBM38, HCCS,
RPL22L1, DYRK1B, CTRB2, KDM4A, SLCO4C1, CCL7, HDAC5, DPH6, TRIM28, CIDEC, OXSM, MPDU1, TPM2, SPOCD1, UBE2G2, RIF1, CFAP410, NTN4, MGAT1, TMEM40, PRR30, MIER3, PDCL2, LCE3E, PTTG1IP,
OR5B3, SEZ6, AFF1, LIMD1, TGFBR1, GPSM3, RBP3, SEMA3F, IFITM2, SEPTIN14, HCN3, NUDT17, ARL11, FLG, GUCA1B, CCND3, ZER1, KIAA0513, CORO1A, DCPS, CD79B, EPN1, ARSI, CIB4, GNB5,
ARID3B, BAG2, NPC1L1, FIZ1, KRTAP9-8, EPHA2, GUCY2C, UGP2, ATAD3B, GTF2I, PDZK1IP1, ZNF460, PASK, YJEFN3, MAPKAPK5, GADD45GIP1, UVRAG, MANF, TMEM131L, TMEM147, MRPL11, TRAFD1, ANKFN1, H1-7, CAB39,
GOLT1B, SLC5A2, LPCAT1, SMARCC1, HTT, ADGRB2, CYTH3, IGFBP7, MDH2, FLG2, ORC2, REXO2, UQCC1, CARS2, FBXL19, IBA57, CYBA, CNPPD1, DDX31, FETUB, DERL2, TEX29, DIO3, HCN2, DPH2,
MEAK7, HDAC8, SLC7A1, COX16, EPS15L1, KRT13, VPS29, CNOT11, RIMKLB, DPM3, ST6GALNAC4, TOMM40L, SAG, BRPF1, NHLH1, DNAJC2, ABCC3, SDHA, NARS2, LMO4, MAP3K4, RABIF, MAGEB2, FRG2C, BRD1,
DPPA5, SIVA1, FRMD7, EZH2, LILRB5, CHFR, CIMAP3, ETV7, TIPE2, CRACD, GTF2IRD1, CXCR3, COL15A1, CPQ, LCE1B, ZNF12, MXRA7, PAXIP1, ATF5, FAM3A, DARS2, VENTX, DPH1, PMM2, ATXN2L,
CEND1, EVPL, DPH5, TADA1, NMNAT1, ADAMTS2, SDHAF1, TOMM70, MPP1, FANCD2, ZNF142, KMT2B, ZNF479, SACK1G, RNASEH2A, CMIP, C19orf67, CCL27, TALDO1, GOT2, PIEZO1, SPATC1L, KPNA2, RTN4RL1, FBXO22,
PITPNM2, SYNGR4, WASHC5, SLC25A5, PLIN4, C2CD4A, SPATA33, POLR3GL, RPIA, TIMM17A, MPV17, SRM, SMS, ARSF, ST3GAL2, CHD8, HEXIM2, ATP7A, PEX10, FLAD1, DDX28, C1orf50, MRPL2, UQCC2, MAP7D1,
FCHO1, CEP55, CLPTM1, PIAS1, HK2, DRD2, CERS1, SLC6A6, LTBP3, SDHAF2, HROB, LIPT1, UBE2E1, MECR, MRPS33, IQCE, PMVK, INPP5B, HDC, LIN37, SHANK1, MRPL42, TSC2, NSRP1, SLC6A18,
LAGE3, COMMD7, SOCS5, SPRR3, SGCG, DCAF15, COX14, SHD, SSX1, PTDSS1, THAP3, UNC119, PRSS1, RASL10A, CDS2, KLF13, SFTPD, STAG2, SLC41A1, CDR2, ISCA1, UBALD1, ZNF19, DISP2, PPP1R13L,
NOA1, DEF8, CDK2AP1, BOLA1, BAG6, HEXD, CD40LG, MBOAT4, LRRC15, SCLY, KDSR, SLC44A4, DAPK3, CACNA2D2, SHB, USP45, ZNF683, TUFM, MEN1, OR4C6, CDIN1, MATR3, MTHFD1

Link: https://depmap.org/portal/cell_line/ACH-000567
